# Fleck corneal dystrophy

Organism: Rattus norvegicus
Source: Alliance of Genome Resources disease annotations
Evidence codes: IEA electronic annotation

A stromal dystrophy that is characterized by numerous tiny, dot-like white flecks scattered in all layers of the corneal stroma and that has material basis in heterozygous mutation in the PIKFYVE gene on chromosome 2q34.

Associated genes (1):
- Pikfyve (phosphoinositide kinase, FYVE-type zinc finger containing): implicated via orthology, IEA based on PIKFYVE (Hsa)

Identifier: DOID:0060448
Synonyms: CFD; FCD; Francois-Neetens corneal dystrophy, speckled or flecked; Francois-Neetens speckled corneal dystrophy; PIKFYVE-RELATED CONDITION
Parent terms: is a stromal dystrophy
